Structure: clamp
Species: Drosophila melanogaster
Database: Alliance of Genome Resources curated wild-type expression
Description: Synaptic neuropil domain lying between the fan-shaped body, the protocerebral bridge and mushroom body pedunculus, including the area above and below the pedunculus (the space occupied by the pedunculus forms a deep tunnel-like recess on its inferior lateral side). Few neurons in the clamp penetrate the pedunculus, but some enter the glomerular posterior lateral protocerebrum and posterior ventrolateral protocerebrum (PLP, PVLP), forming a characteristic cylindrical architecture around the pedunculus. Some fibers spanning the superior surface project into the superior arch commissure.
Identifier: FBbt:00040047
Synonyms: CL
Parent terms: is a synaptic neuropil domain; part of inferior neuropils
Child terms with annotated genes: superior clamp (5); inferior clamp (3)

Genes expressed here (3):
- Dh44 (Diuretic hormone 44): (adult stage, in situ reporter)
- Ir94e (Ionotropic receptor 94e): (adult stage, in situ reporter)
- zfh1 (Zn finger homeodomain 1): (adult stage, in situ reporter)

Further genes annotated to more specific terms (6):
dnc, dsx, DAT, Mmp2, Vmat, Dh31
